Childhood-onset autosomal recessive myopathy with external ophthalmoplegia ORPHA:363677
Homo sapiens, Enrichr library Orphanet Augmented 2021

Set type: genes associated with a disease
Resource: http://www.orphadata.org/

Genes (101):
MYBPC1, TRIM63, MYH1, MYL3, CASQ2, MYF5, YIPF7, TRDN, ART1, SMPX, ACTC1, TNNC1, ASB15, PRKG1, SCN4A, XIRP2, MYH4, SLN, SALL4P7, LMCD1, LRRC30, HMCN2, NMRK2, TRIM54, TNNC2,
MYOD1, RPL7P3, PGAM2, MYOZ3, PPDPFL, VGLL2, MYH13, PRSS44P, SRL, SGCG, MYL11, NRAP, CKM, ATP2A1, KLHL38, MYBPC2, ACTA1, CAV3, LMOD2, SMCO1, COX6A2, SGCA, ACTN3, PDLIM3, DUSP29,
SYPL2, MYF6, UNC45B, XIRP1, NEXN, SMYD1, KBTBD13, CACNA1S, HSPB7, MYH7, MYL2, KLHL40, CASQ1, KLHL41, CSRP3, LDB3, CA3, CAVIN4, DHRS7C, PRKAG3, FGF6, ASB5, TNNI1, HSPB3, MYH6,
TBX15, MYOZ1, MYOG, HSPB2, ASB10, NEB, JPH2, HRC, MYH8, CACNG1, HJV, MYL1, STYXL2, MYOC, C10orf71, MYO18B, ACTN2, CHRND, MYH2, AMPD1, PPP1R3A, FBP2, DES, PRSS42P, MYOZ2,
LRRC14B
